Regulator: TRIM29 (tripartite motif containing 29)
Species: Homo sapiens
Database: RegNetwork

Targets (21):
- LZTS2 (leucine zipper tumor suppressor 2)
- HINT1 (histidine triad nucleotide binding protein 1)
- UBE2I (ubiquitin conjugating enzyme E2 I)
- GCC1 (GRIP and coiled-coil domain containing 1)
- TRIM27 (tripartite motif containing 27)
- FXR2 (FMR1 autosomal homolog 2)
- JAKMIP2 (janus kinase and microtubule interacting protein 2)
- FBF1 (Fas binding factor 1)
- TRIM23 (tripartite motif containing 23)
- PRKCA (protein kinase C alpha)
- MLH1 (mutL homolog 1)
- CEP70 (centrosomal protein 70)
- SMAD9 (SMAD family member 9)
- TRIM29 (tripartite motif containing 29)
- MID2 (midline 2)
- CRACR2A (calcium release activated channel regulator 2A)
- TSGA10 (testis specific 10)
- VIM (vimentin)
- TRIM11 (tripartite motif containing 11)
- GOLGA2 (golgin A2)
- MAD1L1 (mitotic arrest deficient 1 like 1)
